KDM4C (lysine demethylase 4C)
Homo sapiens, ChIP-Atlas target genes

Method: ChIP-seq peaks within 1 kb of the transcription start site, averaged over public experiments; at most 1,000 genes are listed

Genes ranked by mean peak score (1000):
DOLPP1 ZNF775 ARRDC4 SPATC1L MAF1 PGP ZNF687 UBE2C TEPSIN NDUFAF8 TDRKH SPTLC2 KAT7 PRKACA BMAL1 TRAF2 P4HB RASSF7 LMNTD2 RRBP1 RFX1 ANKRD39 ARID4A STIP1 CNOT1
BCAS3 ZSWIM4 TEDC1 TUBB4B SKA2 PRR11 RAB4B SEL1L TCF19 CCHCR1 KHSRP GLRX5 ALKBH7 TMEM160 AP3M2 HNRNPC GATAD2A EIF2AK3 GATAD2B MTMR12 ANP32A SP2 TOP2A UNG NLK
ABHD2 ZMYM2 TOM1L2 DRC3 RUMY1 MPND ZFYVE21 XRCC3 UBALD2 PPP6R3 HBP1 SRGAP2 CHD6 CNOT3 OGDH ACTN1 ZNF654 CGGBP1 DNM2 TMEM60 PHTF2 SACK1D RBM27 PROSER3 ANP32E
HSPB6 BRIP1 GOT1 AP2A1 TCERG1 CNPY3 LRCH4 FBXO24 HOMEZ SPAG7 PXMP4 ATP5F1B H2AZ2 HNRNPL RAB5B ACTL6A DDX39A HLTF RFWD3 HMGCS1 SORT1 PRKCZ SDF2L1 ZNF77 PCLAF
SLC25A25 NAIF1 JUP ZMYM5 PCYOX1L ACAP2 GOLPH3L AKR1E2 C7orf57 PRRC2B RAB3A RNF13 SP1 FRYL DCAF7 FDFT1 ATG9A ANKZF1 CANX TMEM94 CDKN3 AGPAT1 MSMO1 YPEL2 PRADC1
ISOC2 SLC25A42 CCNL2 ANKHD1-EIF4EBP3 ANKHD1 ABCB8 ENSA TBC1D10B MYL11 PMF1-BGLAP PMF1 GPR108 SPRYD3 EIF4A1 PAIP2B CCT7 DCUN1D4 RNF5 CALR RMND5A ZSWIM3 ACOT8 RCN2 MAPK9 CIC
MTMR4 SHC1 JPT2 CKS1B TMEM45A ZNF574 NUMB KLHL25 FBH1 ANKRD16 G3BP1 TRIM45 SRGAP2C TOM1 OSBP RUMY3 TXNDC16 GPR137C RUMY2 RAB40C CENPA CEP131 COQ8A RAB40B AK2
EFNB2 ARHGAP19 ZBTB3 TNRC6B BCL2L1 FLAD1 MVD GINS2 USF3 PDK2 TTLL5 ERG28 HMGN1 CIART TANGO2 ARVCF BABAM1 ENPP5 ATP5IF1 PNPO IFT27 PODNL1 DCAF15 SRGAP2B RUMY4
RGMB NFATC2IP UBE3C PABPN1 TICRR HSP90B1 DYNLL1 MPV17L2 HYCC1 TOMM40 SSR3 PPP2R5A KIF1B YIF1A HDGFL2 HSPA2 ROGDI SIN3A KCTD7 SFXN5 GET3 HGS ARL16 NARF FBXO5
PSMA5 MYH10 SNRNP25 POLR3K EVI5L LRRC45 HSPA5 CENPX SLX1B SLX1A BOLA2B BOLA2 SLC46A3 RRM2 CDR2 OPA3 VBP1 RAB11B RHPN1 CREBRF COPZ1 IVD NRL RECQL GOLT1B
STK11 HHIPL1 CCDC85C SHKBP1 KMT5A DCAF11 WHAMM BOLA2-SMG1P6 MYH14 PHPT1 TYK2 UVRAG ATP5F1E DCTN4 RBM42 ZNF8 MPHOSPH8 LENG1 SARNP ORMDL2 SIPA1L2 ZNF564 TPCN1 DRC10 PAN2
HNRNPA1 CBX5 ZNF555 ATP5MC1 HINT2 ETV5 TRAFD1 MAP3K3 KAT6B ZBTB20 SLC26A2 YJU2 SPSB3 DGCR8 DAZAP2 NFE2L1 CYTH2 H3C15 H3C14 CEP68 FAM222B PANK2 SAP30L CCDC102A PCNT
C21orf58 KDM4B KATNB1 BAZ1B H2BC12 H2AC12 SLC25A38 MACO1 RAP2B C22orf39 IARS1 ZSWIM1 GTF3C5 FAM117A DHCR7 SOD2 MPRIP PWWP2A SAXO6 RUVBL1 WBP1 F11R PRR14 HNRNPUL1 RTRAF
NPC2 ISCA2 LOC101927572 ALKBH6 DDA1 CKAP5 PLAG1 DNAAF3 CHCHD7 INCENP LAPTM4A CCDC61 TTBK2 KATNAL2 DDX19B NUCKS1 GRK6 KLF6 FGF22 RBM14-RBM4 RBM14 NGDN STT3A AARS1 GSK3B
TECPR1 TPRN PTBP1 OS9 ZNF595 FNBP4 AGFG2 NUCB2 LAMTOR4 KPNB1 FOXK2 WASF3 ZFAND4 ZNF774 SUN1 DROSHA C5orf22 MSH2 INTS4 PARD6B CREB3L2 ACAT2 MTFR2 TRIM33 JPT1
CENPM ARL17B ARL17A NUDCD2 HMMR ATP6AP1 PRMT1 TMPO PACSIN2 RUVBL2 GYS1 NFYC KMT5C MPZL1 KANSL2 CBLB ZNF143 WDCP MBOAT2 NEMP1 RMI1 HNRNPK TMEM161A KMT2E MSANTD4
ZBTB18 EIF5 GLO1 RBM4 DCAF4 ELMO2 ZNF724 IGSF9B CYLD ZNF85 H2AJ RPS6KA5 DGLUCY NUDT16 SIRT2 NFKBIB STK40 UBE2T RNF34 TPD52L2 PRPF40A SIVA1 ILF2 H1-2 RND1
ZNF492 UGP2 LCA5 AKAP8 ARL6IP6 METTL17 TSACC CCT3 WDR81 MANF FER COTL1 MXD4 HNRNPAB CKAP2L OSBPL2 CHCHD6 KLF5 STARD3NL LIN52 ALDH6A1 KLHDC10 ZNF138 MAGI3 MXD1
YWHAQ MVK PPP2R5E TPX2 RPLP0 POLR1D LNX2 HAPSTR1 ZNF66 MTOR SPC25 COQ7 PGD COPS7B PPM1B PIN1 CALU DNAJB5 OARD1 NFYA WIPI1 TSPAN15 LMCD1 KANSL1 FAM217B
CAT CAMTA1 RNF181 STX5 YBX1 PDE6D GLIS1 H2BC11 H2AC11 SETD3 CCNK SETD5 INPP5B TSLIG3C RASA4B ONECUT2 RLN1 RNF6 TOB1 SRM NCDN KIAA0319L GLCCI1 ORC2 MTRR
FASTKD3 CNEP1R1 PHF14 HMGB1 HERC3 ZSCAN20 MON1B ATXN7L3 FRMD5 CENPF RNF103-CHMP3 PRDM7 HSF2 PSPH CCT6A CNNM3 SCAI TRIM9 RLN2 MORN4 HAGH FAHD1 CYB5A FYN CEP164
STARD7 FAR1 LMAN2 TULP3 INTS3 GNA12 TROAP LINC02210-CRHR1 RBM15 MARCHF2 ZNF691 TADA2B CFAP184 SMAD2 SFPQ ZNF430 KCNAB2 C16orf95 DAPK3 CDC23 ZNF875 WDR89 KCTD2 ATP5PD FKBP8
TSPAN31 SLC11A2 GOLGB1 NSDHL CETN2 TMTC4 WDR25 WARS1 SFXN3 PDZD7 FUT8 TMEM205 CCDC159 HOOK1 SERTAD1 PDXP HSCB CHEK2 GBF1 FANCF DPH2 TMEM53 ARMH1 TTF2 NF2
ADD1 MCCC1 SYCP2 AEN VPS26B NCAPD3 IMMP1L ELP4 MAMSTR METTL13 SLC2A8 ZNF91 PPIA ZNF680 BRINP2 PC TESK2 RMI2 SLC39A1 ELAC2 PNKD XPO1 LSM4 APPBP2 ZNF789
INKA2 VCP TMEM120A KLF10 ERI3 RASA4 PGAP2 GATA2 AAMP RAB39A TMX2 MED19 FAT4 RCOR1 ZBTB5 ZNF273 POU3F1 CREB3L4 H3-3B PAK4 ASPM FAM111B FASN CAPSL MSH5
TOP2B FBXO8 CEP44 CEBPG ASF1B SANBR PHF20 ECT2 RUBCN CEP192 RCL1 ZNF141 EMC9 TBCB POLR2I MORF4L2 OXR1 SEC31A MTR GET4 AKAP13 MYO5C PIP4P1 PYCR3 WBP1L
ARHGEF10 ZNF107 HACL1 BTD NFIA ZMYND8 PPP1R3F WFS1 NDUFS8 RBM48 PEX1 THAP9 RTN4 PPP2R5D PEDS1-UBE2V1 PEDS1 ZNF367 TMEM218 TSPAN33 REEP6 PCSK4 ZNF714 EXOC4 GSTO2 CHAF1A
POLM PLCL1 FICD TLE4 FAAP24 CEP89 HINFP CDKN2D STRIP2 C10orf143 CCNF NUDT2 KIF24 ING1 RELCH PIGN OTUB2 ATF7-NPFF ATF7 OSCP1 ST3GAL3 MCM5 PLEKHH3 TPRG1L KANK3
CHLSN MATCAP1 GTF2IRD2B NR2C2 RPUSD1 CHTF18 TOMM40L RGS9BP ANKRD27 ZNF785 TMEM217 TBC1D22B IBTK DDT RPL18A CDC25C TCF3 ABL1 KRABD5 ZNF682 E2F7 ARHGEF9 SAP130 ID2 GLTP
DDX49 COPE MOSPD3 ANAPC15 TTYH3 RPN2 MROH8 TK1 DCBLD2 STAT3 OGFOD1 NUDT21 FHIT RNASEH2A H2BC15 H2AC15 MED30 LBR SELENOI ADGRF3 TLE1 ARL4A LCMT1 C9orf85 ABHD17B
BLM UBC SLF2 SLC25A28 SAMD4B SP3 WDR6 TYW1B MFSD12 VAPB CNNM2 WDR62 THAP8 GGCT IFT140 CRAMP1 ZCCHC14 MRPL4 BBS12 PARP2 TMEM97 MAP3K13 FREM2 DDTL ZNF100
MSTO1 PCNX3 IL6ST ERV3-1-ZNF117 ERV3-1 TLE3 FBXO11 PKP4 FAM161A CCDC148 STPG1 NIPAL3 ZNF737 ANAPC5 KDM4A GPR180 CETN3 TCP1 MRPL18 SOCS5 H2AC19 H2AC18 SYVN1 DICER1 YJU2B
MCM3 MZT1 BORA UBP1 CTPS1 MAP4 CHCHD2 CFAP43 TDP1 USP32 PRR13 HYLS1 ANKRD54 RPL36AL MGAT2 CROT COL5A1 TXNIP CCDC77 XAB2 PPM1A WASF2 GID4 ATPAF2 PSAT1
CTTNBP2NL RRP9 PARP3 TBCCD1 DNAJB11 IDI1 GTPBP1 ABCA7 IP6K1 ARL13B PYCR2 PAF1 UFD1 CDC45 WDR45 MROH1 OSBPL9 PPM1K LMBR1L USP1 DUSP10 EHBP1 UACA BUB1 TTC9C
HNRNPUL2 NFYB LUC7L2 ZWINT ZNF43 PDIA6 H3C8 ARFGAP2 HDAC1 ZRANB3 R3HDM1 EFCAB11 COPS3 VPS35 RALGPS1 HNRNPR HYOU1 RAB8A FOXN2 FCHO1 BUB3 IER5L GIPC1 RAP2A KCTD9
CDCA2 ZBTB9 CBX8 SNRPD3 OTX1 GUCD1 ABAT PNPLA8 NOL6 UBB EPHB3 MPP2 DMRT2 LMAN2L GUCY1B1 PLA2G15 NR3C2 CYP2R1 BAIAP2 TIGD3 HIP1 ZFAND6 MCM7 AP4M1 TES
BICRA PLPBP TMEM170A DDOST CDK5RAP3 FOXJ3 POC5 RTF2 ADRM1 GOLIM4 DBP SMIM7 ZNF101 RTN4IP1 QRSL1 TFDP2 PNN GRN EDF1 TEX14 RAD51C PHKG2 NUDT16L1 FXR2 ZKSCAN5
SMARCA2 CSE1L PFDN4 ORC5 NMT1 DCAKD TTC16 PTRH1 ZNF732 RALB ZNF726 TP53INP1 SLC39A3 KLF11 TP53BP1 RFX2 SPC24 RFX5 FZD7 DNAH6 ZNF718 TRIM35 PTK2B CYB5B COPS4
METTL23 JMJD6 ENPP4 CLIC5 HNRNPLL PER2 MIIP SNRPA ACTMAP PI4K2A KIFC1 PITRM1 ELAVL1 ASL ATP2A1 TXNL4B DHX38 PIMREG TRAPPC6A BLOC1S3 H2AX SAMTOR SLC25A19 OXSR1 RUFY1
RSBN1L CCNB1 DDX50 ATXN2L TMEM38A YPEL1 ZNF493 SQLE SLC25A40 DBF4 FBRS MAP3K9 HIBADH MNS1 ZNF57 MECP2 GDI2 RRAGC TRIM68 ARMC1 GLS RANBP2 UBE2Q1 FLYWCH2 ATP7B
